# MP:0006144 increased systemic arterial systolic blood pressure

Organism: Mus musculus
Source: Enrichr library MGI Mammalian Phenotype 2017
Set type: genes associated with a phenotype

Genes (60):
Hras, Ace2, Ctsa, Kcnn4, Corin, Fstl3, Kcnk6, CYP4A11, Vdr, Cyp4a14, Dll1, Drd3, Adipoq, Pomc, Wnk1, Col3a1, Irs2, Agtrap, Clmp, Ncald, Ramp2, Abcc9, Nos3, Pdc, Tmem218,
Asl, Cdkn1c, Hnrnpa1, Adora2b, Tlr5, Npr1, Slc2a8, Sirt3, Slc6a18, Ramp1, Gucy1b1, Tgfb1, Agtr1a, Cd47, Irs1, Cyp11b1, Agtr2, Cyp2j5, Cacnb3, Map3k15, Drd5, Ptgs2, Eln, Gata5, Idua,
Drd2, Gucy1a1, Nos2, Scnn1b, Kras, Fkbp1b, Nr3c1, Add2, Prkg1, Slc4a5
